# ACGCUCA

Organism: Sus scrofa
Source: miEAA, miRBase Seed family mature

microRNAs (1):
ssc-miR-574-3p
